GO term: Tapasin-ERp57 complex
Species: Gallus gallus
Database: Gene Ontology annotations
Description: Subunit of the MHC class I peptide loading complex (GO:0042824) (=PLC) involved in the assembly of the heavy-chain-beta2-microglobulin dimers of the MHC class I molecules that fold with eight to ten residue peptides in the endoplasmic reticulum. Required for the inhibition of the reduction of the disulfide bonds of the heavy chains and the assembly and stabilization of the PLC, suggesting it may play a structural rather than a catalytic role.
Identifier: GO:0061779
Parent terms: is a membrane protein complex; is a endoplasmic reticulum protein-containing complex; part of MHC class I peptide loading complex
Aspect: cellular component
Evidence codes: IEA electronic annotation

Genes annotated directly (1):
- PDIA3 (protein disulfide isomerase family A member 3): part of, IEA
